Fetal Development-L2-Placenta-AFP ALB Positive Cells
Homo sapiens, Enrichr library Azimuth 2023

Set type: marker genes of a cell type
Resource: https://azimuth.hubmapconsortium.org/

Genes (9):
- SLCO1B3 (solute carrier organic anion transporter family member 1B3)
- SERPINA5 (serpin family A member 5)
- FGB (fibrinogen beta chain)
- AHSG (alpha 2-HS glycoprotein)
- BAAT (bile acid-CoA:amino acid N-acyltransferase)
- AFP (alpha fetoprotein)
- KNG1 (kininogen 1)
- ALB (albumin)
- DUSP9 (dual specificity phosphatase 9)
